SSTR2 (Homo sapiens): relations recorded in curated interaction databases

SSTR2 interacts with APP (BioGRID) [PMID 21832049]; ARRB2 (IntAct) [PMID 18653781]; CORT (BioGRID/HPRD) [PMID 9125122]; DRD2 (BioGRID) [PMID 17706924]; ELAVL1 (BioGRID) [PMID 19322201]; GNA14 (HPRD) [PMID 11264236]; GNAI1 (HPRD) [PMID 7914078]; PIK3R1 (IntAct/BioGRID/HPRD) [PMID 16917505]; PTPN6 (BioGRID/HPRD) [PMID 9305905]; SHANK1 (BioGRID/HPRD) [PMID 10551867]; SHANK2 (HPRD) [PMID 10373412]; SKP2 (BioGRID) [PMID 34237211]; SST (HPRD) [PMID 1346068]; SSTR3 (IntAct) [PMID 22651821]; SSTR5 (IntAct) [PMID 18653781].
SSTR2 is in a complex with PDZK1 (CORUM) [PMID 22528496]; PLCB3 (CORUM) [PMID 22528496].